Gene set: NCIH2110
Species: Homo sapiens
Database: Harmonizome dataset DepMap CRISPR Gene Dependency
Description: Non-Small Cell Lung Cancer cell line (Cancer Dependency Map)
Link: https://depmap.org/portal/cell_line/ACH-000929
Set type: cell line
Association: gene-cell line associations by sensitivity of cell line to gene knockdown
Measurement: relative cell proliferation

Genes (610):
ZNF354B, ZNF609, ZNF558, SPMIP2, LRRC14B, ALB, KIAA0408, TMEM117, TMC5, ACSS1, FAM9A, OR2C1, RBM46, ZMPSTE24, OR5M9, PFKFB1, ALDH1B1, PRDX5, CFAP141, GBP2, ZNF560, SESN3, OR6C70, DAPK1, CERK,
DDB2, ALOXE3, CPXM1, GRAMD1C, SEZ6L2, CA6, MARVELD3, B4GALT2, PIRT, KCNH3, SLC24A5, DEFB118, KLK1, ARHGEF4, PROP1, DTX2, TFPI2, NIPAL1, CNOT6L, CORO1B, C16orf46, ACOT6, KLHL13, BARHL2, TEKT5,
GCNT4, OR7D2, IL23R, MYO3A, ARHGAP32, CEACAM4, SOCS6, DOK5, CEP72, OR4P4, MAP3K7CL, DLX4, FHIP1A, SCG2, TSNAX, ZNF260, GXYLT1, ST7, DOP1B, B3GNT5, DACT1, FRG2B, GAPT, KIF20B, OR10H5,
NCKAP5, SLC46A2, NEK5, SHOX2, PXDC1, HSPB6, ZNF106, EPHA5, PLAAT5, TRIM17, ADGRF4, FCAR, ANKRD28, ACSM6, SLC38A4, MAP3K21, TSNAXIP1, FBXO33, CEP170, KRT28, GPR45, UGT8, MEDAG, HESX1, HSPA4L,
RCN1, ZNF708, DNAJB7, GARIN3, RBFOX1, HFM1, PDZRN4, ZZEF1, GRXCR2, OR51B6, THY1, ZNF25, DPP9, NKD2, VWA3A, MTX3, PNPLA6, AICDA, ABHD2, ENTREP3, LARP1B, SLC23A2, CACNA1G, NYAP2, H1-8,
RAD21L1, DUSP8, KRT74, GOLGA4, ABCG1, GOLPH3L, PDPN, CLRN1, ATCAY, NCOA1, PTH2, PLPPR4, ABRA, KAZN, CLEC3A, TDRD5, KRT39, CA10, CLEC12B, LGALS14, TWIST2, EEF2K, IFT56, GCSAML, OR5H2,
TMC1, ADGRE2, OR13C3, AZU1, CHRDL2, UCK1, ADGRF5, PKNOX1, MORF4L2, RAB8A, RNF17, NWD1, FLVCR2, THRB, C10orf120, OR5T1, BOC, SPRED1, SCN8A, RESF1, ABHD14B, OR8B12, PADI2, MYO9B, KCNH2,
CSNK1A1L, LRFN4, CD209, SLC2A10, KHDC4, EPDR1, COL8A2, CTXN1, RAB3GAP2, OR2A14, OR6V1, TCEA2, SHC3, MCEE, TAS2R9, SWI5, MTMR1, RTL10, TBC1D26, GLRB, MFAP2, KIF9, NEK10, CYP3A4, IQGAP1,
OR10W1, SESN1, ADAMTSL4, NPHS1, MMP20, EYA3, CALD1, HDAC6, DHX58, S100A16, ACSS3, CES5A, FXYD7, OTOF, NCF4, COPS9, GNPAT, ICAM4, GGN, SPRR3, EFS, PNOC, TMEM143, APOBR, SHCBP1L,
TMEM260, TMPRSS2, OR5AS1, RTN4, KCNE3, TTLL6, ZNF841, PLXDC1, FASLG, IL34, BBS12, COL4A4, RNF144A, RSPH1, ATF6, KIF27, DDI1, ANTXR2, ZNF471, C10orf90, TAL1, PRAMEF4, COL3A1, HP1BP3, ADGRL2,
SH3BP5, PRKD2, CCL7, TBC1D8B, EBLN1, ELF4, AS3MT, ZC2HC1C, SSH1, HSD11B1L, POU5F2, TRPC1, TMT1A, TSPYL6, SMYD4, ARHGAP21, ZNF12, KRT77, CRELD1, TSPAN16, SIMC1, CCR3, TMED9, ARID3B, FRG1,
CEBPB, SAR1B, LRRC55, OR9I1, NXNL2, KRT40, C7orf33, KCTD13, TFAP2C, OR4S2, ARHGEF33, BTBD9, FGD3, ASB15, CLDN19, ZIC1, BHLHE23, UBE2Q1, NPM3, ZRANB1, PHOX2A, DAZL, KNG1, TMEM101, YIPF5,
GRIN2C, FOXN2, PLCZ1, CEACAM6, DKK3, TMEM109, MRM1, OR8G5, RAC3, ZGRF1, HOXC9, CTSV, AP3S2, NOS1, HECW1, NOL4, ANKRD13B, CLVS1, ZNF44, MTRF1, DIAPH3, PCDHGA10, SPAG4, PARP2, PGBDF,
SLFN13, HSPA13, STAT3, CACNG2, DAP, SLC38A7, PHETA2, TM4SF1, FEM1B, LMBR1L, KCNJ9, MVB12A, SMPD1, GIPR, RORC, DHRS9, SIRT5, ASB1, TBXT, ALPL, TMEM44, SHISAL1, SLC48A1, ADISSP, STEAP2,
GPX2, CCT6B, TMEM63B, OR13H1, GREB1, PRR5, MAPK8IP1, DLK1, STON1, MTFP1, MPPED1, CLDN10, HRCT1, ZNF133, CIMAP3, ITIH6, GNRH1, COL21A1, IER3IP1, PPP2R5A, FAM78B, VPREB1, CROT, C11orf65, BEX4,
HK1, ARHGAP1, CNTROB, IGDCC4, BPIFA1, GPBP1, TAF1L, SLC22A7, MCHR2, PARPBP, STYXL1, KLK15, OR8S1, ZNF687, NUDT7, PHKA2, SMIM7, CLEC14A, OR2T12, TRIM67, RAP2C, ZC2HC1B, CCR10, ENTPD4, GRK2,
DEFB110, INO80E, MICAL3, OR5K4, BCL2A1, TPPP3, ACBD5, DCLK3, BATF2, DSPP, DCAF8L2, ATP2B1, OPRPN, LYRM2, SCCPDH, LIPI, IQGAP3, MIB2, HIC1, DUOX2, SEMA3F, FGF12, SGCE, NMI, UNC5D,
TTLL9, RGS5, CLPTM1L, H3C12, PRMT9, MOG, GBX2, HUNK, ZRANB2, ZDHHC9, ANKRD34A, SLC51B, GNGT1, CDC14B, CYLC2, PPL, UNC45A, SPINK13, ARHGAP36, TRIM15, RALB, HIVEP1, MB21D2, CDCA7L, REXO1,
GZMK, HOXD10, PCDHA3, RBM44, SELENOW, EFCAB7, ZNF473, TMEM178A, SPATA16, ZNF697, NEK7, SLC2A4, GGNBP2, CRABP2, TPMT, SEMA6D, FCRL4, CABS1, SEBOX, DEFB115, LRG1, NAP1L4, CYP1B1, PCSK2, CLK2,
CCDC124, C2orf76, OR13D1, OTULIN, ZNF134, ANP32D, SCN2B, CBX6, ZNF160, EIF4ENIF1, MPV17L, NAP1L2, FBXO9, ELOVL5, RNF135, TNS1, SLC9A4, IGF1R, MAJIN, BARX1, ZNF334, DEPDC1, ZDHHC11, OR52E6, ZMIZ1,
OR4K5, TGFB1I1, OR8U1, GPX8, SEC31B, COL4A3, TRAF7, PCDHB6, PAGE2, MAPK8IP3, NAV1, CLCC1, CACNG8, HIGD1B, AGBL1, MTAP, PUM2, NME7, ASB17, NSRP1, PTDSS1, IRS2, HJV, SELPLG, EML4,
CFAP36, NR5A1, MAP3K7, EDC4, LRIT1, ASCL5, PCDHA4, H6PD, VTI1A, PHKA1, TMEM80, SETD2, UBOX5, GALNT12, OR4N2, PTPRB, CIRSR, SLC71A2, HDIP1, ZMYND12, SLFNL1, PCDHB1, C1QL4, UNC13A, COL6A6,
OR10A4, RFX4, SCP2D1, PTPRT, PIP5K1C, ZNF599, ATP5MK, EBI3, GOLGA8N, ZNF83, CRX, CLYBL, KRT81, TMEM167A, DNAJC12, GIT1, LST1, NEDD4, GABRA5, NFIL3, CEACAM16, C1orf185, GJA4, AMPH, RAB6B,
SCN4A, SULT6B1, ARSB, ATG3, SERPING1, WFDC5, MSC, YY2, HPGDS, SDHAF1, CYTH1, FKBP7, FHOD1, ROPN1L, MS4A1, ARHGEF11, VPS4A, CCDC60, HCN2, ZNF441, DRC11, PUM1, GLI3, NONO, APPL2,
MAP3K11, CAB39, NOXO1, PGF, ADGRG4, ANO4, ZNF367, ZNF414, BIRC6, DEFA4
